Organism: Xenopus tropicalis
Source: Gene Ontology annotations
Aspect: molecular function
Evidence codes: IEA electronic annotation

Genes annotated directly (1):
- nsd3 (nuclear receptor binding SET domain protein 3): enables, IEA

GO term: histone H3K27 dimethyltransferase activity
Catalysis of the reaction: L-lysyl27-[histone H3] + 2 S-adenosyl-L-methionine = 2 H+ + N6,N6-dimethyl-L-lysyl27-[histone H3] + 2 S-adenosyl-L-homocysteine. This reaction is the successive addition of two methyl groups to the unmethylated lysine residue at position 27 of histone H3, producing histone H3K27me2.
Identifier: GO:0140952
Synonyms: histone H3-K27 dimethylase activity; histone H3K27 dimethylase activity; histone H3K27 mono/dimethylase activity; histone lysine N-dimethyltransferase activity (H3-K27 specific)
Parent terms: is a histone H3K27 methyltransferase activity
